# mRNA 5'-diphosphatase activity

Organism: Macaca mulatta
Source: Gene Ontology annotations
Aspect: molecular function
Evidence codes: IBA biological aspect of ancestor

Catalysis of the removal of a 5' terminal diphosphate from the 5'-triphosphate end of an mRNA, leaving a 5'-monophosphate end.

Genes annotated directly (1):
- DXO (decapping exoribonuclease): enables, IBA

Identifier: GO:0034353
Parent terms: is a polynucleotide 5'-phosphatase activity; is a pyrophosphatase activity; is a catalytic activity, acting on RNA
